Organism: Homo sapiens
Source: ChEA3 tissue library, cervix
Content: genes co-expressed with the factor in samples of this tissue

Co-expressed genes (300):
KAT8, JADE1, MTARC2, PPOX, DYNC2I1, DLX1, TFAP4, RUNDC1, TMEM178B, C2orf68, OTUD7A, LYRM9, DHRS13, PDIA5, FOXB1, NOS1AP, ODAD3, FAM81A, MAST3, DLG2, SELENBP1, SMAD6, CTD-2521M24.13, RP11-288C17.1, PSRC1,
GDE1, TMEM120A, VAMP2, DOK1, DRC4, LYSMD1, ZNF444, TRABD2A, ENKD1, ATP8B3, PIP5K1B, ZIC5, SLC22A2, PPARG, STOX2, NAGPA, DGKD, LMTK3, RILP, HOXC9, CDK18, HDHD3, CBX2, HOXC6, BTN3A2,
IGF2BP1, WHRN, DNAJA3, KXD1, GLRA1, PRDM15, SMPD3, PMF1-BGLAP, MPST, ANKRD23, ADCY9, CLTCL1, ASPHD1, EFNA3, KICS2, CD19, SLC25A20, TWNK, RP11-977G19.10, RORC, ABC13-48559800H2.1, GNG3, NOG, SHROOM1, C22orf46P,
ETFB, SDHA, LINC02898, NPRL2, ANKZF1, DCLRE1C, HOXC11, NUDT4B, NUDT4P2, ZNF473, PAM16, G6PC3, CFAP157, AMER1, IBA57, PEX11A, FLYWCH2, SYT12, U2AF1L4, CALHM1, MTX1LP, EME1, CHD7, AFMID, ZNF284,
USF1, RP11-325O24.5, DISP1, SPATA46, BAP1, ITGAD, ASPRV1, TRIM67, ARHGAP44, ZNF792, CCL26, FAM229A, TNFSF9, NPTX1, CTD-2062F14.2, CD70, FAM27E3, TCEANC, POU2F3, RP11-1021N1.1, RP11-29H23.5, CNGB1, DCAKD, POLR3E, FLAD1,
CCS, KCNMB4, CH507-9B2.1, RP11-475E11.9, CELF5, UBTFL11, GON4L, OPRK1, MAPK9, SLC25A19, ZNF232, GTF3C2, AC091493.1, LMBR1L, NUP85, ELOVL6, FOXP2, NGEF, CBS, CTC1, RPL7AP66, ADRB1, TPI1P1, AC005086.2, HMGN1P16,
LPIN3, GAPDHP68, FAM216A, MIGA1, PCSK6, ZNF66, RP11-345J4.3, RPS2P45, SLC2A3P1, MYADML, DCAF1, MDGA2, PDILT, SH3GL2, CT45A8, ATP5MC2P4, CT45A9, DNAJB5P1, RP11-717K11.2, SYCP3, RP11-638L3.4, CBX4, RNF5P1, YJEFN3, CCDC51,
EIF4BP7, GRIA4, OR2A2, BCLAF1P2, ZNF683, HABP2, ZSWIM1, TNNC1, KRT18P36, TMC7, RP11-788M5.3, RP1-203P18.1, AMER3, PRR15L, SLC25A38, REEP4, GNPTAB, CBX3P9, KBTBD7, KLK2, AC083899.1, MMP15, RPSAP6, NPR1, HES7,
RPS3AP46, LRRC4C, PAFAH2, CACNA1E, MTHFSD, GNRHR2P1, ZNF526, SNAPC3, KIF2C, FOXJ1, RP11-820K3.2, AC002310.17, DHRS1, AC008686.1, ACSBG2, SERAC1, IL1RAPL1, PPARA, EFR3B, ELAVL3, PIEZO2, PHYHD1, HOOK2, HTATSF1P1, MAGEA12,
LRRC19, BEGAIN, FAM110D, SFI1, HMGB3P24, PPIL6, FAM234B, ROR2, RP11-350G24.2, LRRC27, PDHA1, CDKL1, IRX2, TMED4, ETHE1, NPY4R2, SLC25A48, VPS4A, ZNF652, MIR1915HG, RP5-928E24.4, SLC25A42, TTC39C, UBE2O, SPATA4,
SLC7A5, ADAMTS18, SYCE1L, F8A2, CCDC88B, CABLES1, RCCD1, SHANK1, LPCAT1, RASSF1, HOXC4, SLC26A4, GPR108, ZNF385D, NR1H3, KLHL30, ZIC2, BUD23, TCEANC2, TBR1, PPIAL4G, SIX3, ABHD6, PAK5, PTCH1,
ACVR2B, EMCN, ANKRD13D, RND2, MYO3B, GLDN, GCM1, OBSCN-AS1, CD3G, SYT7, TRIML2, CHKB, PUS1, UBE2D4, RP11-546B8.6, CEP152, HMGN1P14, RP11-490K7.4, VARS2, PCNX2, SLITRK1, DMPK, FAM178B, LLNLF-187D8.1, RXRB

Transcription factor: PAX6 (paired box 6)
